Organism: Homo sapiens
Source: miEAA, KEGG mature (part 1 of 2)

microRNAs (1982):
hsa-miR-449b-5p, hsa-miR-500b-3p, hsa-miR-3173-5p, hsa-miR-302e, hsa-miR-3652, hsa-miR-7162-3p, hsa-miR-4685-5p, hsa-miR-4758-3p, hsa-miR-1271-5p, hsa-miR-6797-5p, hsa-miR-548az-5p, hsa-miR-494-5p, hsa-miR-203b-3p, hsa-miR-421, hsa-miR-211-3p, hsa-miR-323b-5p, hsa-miR-369-3p, hsa-miR-302c-5p, hsa-miR-4284, hsa-miR-101-3p, hsa-miR-96-5p, hsa-miR-374b-3p, hsa-miR-6845-3p, hsa-miR-8071, hsa-miR-3619-3p,
hsa-miR-4799-3p, hsa-miR-1249-5p, hsa-miR-302a-3p, hsa-miR-215-5p, hsa-miR-3680-3p, hsa-miR-6875-5p, hsa-miR-7515, hsa-miR-1199-3p, hsa-miR-6849-3p, hsa-miR-6801-3p, hsa-miR-551b-5p, hsa-miR-142-5p, hsa-miR-4257, hsa-miR-584-5p, hsa-miR-301b-3p, hsa-miR-4722-3p, hsa-miR-663a, hsa-miR-4320, hsa-miR-6069, hsa-miR-607, hsa-miR-3674, hsa-miR-6779-3p, hsa-miR-130a-3p, hsa-miR-3686, hsa-miR-6084,
hsa-miR-6778-3p, hsa-miR-2110, hsa-miR-370-5p, hsa-miR-579-3p, hsa-miR-7161-3p, hsa-miR-6860, hsa-miR-6803-5p, hsa-miR-491-3p, hsa-miR-509-3p, hsa-miR-4802-3p, hsa-miR-1913, hsa-miR-363-5p, hsa-miR-3155a, hsa-miR-548b-5p, hsa-miR-4447, hsa-miR-190a-3p, hsa-miR-664a-5p, hsa-miR-6858-3p, hsa-miR-6791-5p, hsa-miR-1233-5p, hsa-miR-18b-5p, hsa-miR-648, hsa-miR-3151-3p, hsa-miR-920, hsa-miR-20a-5p,
hsa-miR-3648, hsa-miR-520d-3p, hsa-miR-4734, hsa-miR-197-3p, hsa-miR-379-3p, hsa-miR-5590-5p, hsa-miR-3622b-5p, hsa-miR-548ab, hsa-miR-4262, hsa-miR-429, hsa-miR-6515-5p, hsa-miR-3646, hsa-miR-892c-5p, hsa-miR-582-3p, hsa-miR-6085, hsa-miR-561-5p, hsa-miR-106a-5p, hsa-miR-7110-5p, hsa-miR-494-3p, hsa-miR-593-3p, hsa-miR-490-5p, hsa-miR-875-5p, hsa-miR-5088-3p, hsa-miR-1178-5p, hsa-miR-4300,
hsa-miR-4531, hsa-miR-186-3p, hsa-miR-548ap-3p, hsa-miR-342-5p, hsa-miR-664a-3p, hsa-miR-208a-5p, hsa-miR-5705, hsa-miR-1228-3p, hsa-miR-6733-5p, hsa-miR-4456, hsa-miR-518f-3p, hsa-miR-5591-3p, hsa-miR-181b-5p, hsa-miR-577, hsa-miR-6777-3p, hsa-miR-4709-5p, hsa-miR-6089, hsa-miR-93-5p, hsa-miR-569, hsa-miR-1225-3p, hsa-miR-876-5p, hsa-miR-99a-5p, hsa-miR-5692b, hsa-miR-1296-3p, hsa-miR-3613-3p,
hsa-miR-193a-3p, hsa-miR-498-5p, hsa-miR-4514, hsa-miR-96-3p, hsa-miR-876-3p, hsa-miR-4451, hsa-miR-3194-5p, hsa-miR-525-3p, hsa-miR-376c-3p, hsa-miR-671-5p, hsa-miR-4689, hsa-miR-562, hsa-miR-6743-5p, hsa-miR-1470, hsa-miR-6817-3p, hsa-miR-376a-3p, hsa-miR-3689b-3p, hsa-miR-211-5p, hsa-miR-500a-3p, hsa-miR-6785-5p, hsa-miR-892b, hsa-miR-3193, hsa-miR-3678-5p, hsa-let-7f-1-3p, hsa-miR-8065,
hsa-miR-937-5p, hsa-miR-7845-5p, hsa-miR-4765, hsa-miR-1976, hsa-miR-4800-5p, hsa-miR-200c-3p, hsa-miR-30b-5p, hsa-miR-6775-5p, hsa-miR-889-3p, hsa-miR-4329, hsa-miR-412-3p, hsa-miR-1301-3p, hsa-miR-5706, hsa-miR-4446-3p, hsa-miR-3170, hsa-miR-302d-3p, hsa-miR-518f-5p, hsa-miR-34a-5p, hsa-miR-5000-3p, hsa-miR-3143, hsa-miR-493-5p, hsa-miR-374a-3p, hsa-miR-129-2-3p, hsa-miR-649, hsa-miR-5681a,
hsa-miR-4450, hsa-miR-6844, hsa-miR-5699-3p, hsa-miR-1267, hsa-miR-323b-3p, hsa-miR-3164, hsa-miR-379-5p, hsa-miR-5590-3p, hsa-miR-4517, hsa-miR-4705, hsa-miR-651-5p, hsa-miR-6733-3p, hsa-miR-5091, hsa-miR-3135b, hsa-miR-5787, hsa-miR-6772-5p, hsa-miR-378f, hsa-miR-30e-3p, hsa-miR-505-3p, hsa-miR-4289, hsa-miR-4794, hsa-miR-6770-5p, hsa-miR-6826-5p, hsa-miR-4653-3p, hsa-miR-3928-3p,
hsa-miR-499b-3p, hsa-miR-6895-5p, hsa-miR-320c, hsa-miR-490-3p, hsa-miR-1226-3p, hsa-miR-363-3p, hsa-miR-4639-5p, hsa-miR-377-5p, hsa-miR-5008-5p, hsa-miR-1301-5p, hsa-miR-3907, hsa-miR-4666a-5p, hsa-miR-660-3p, hsa-miR-4510, hsa-miR-548h-5p, hsa-miR-548ay-5p, hsa-miR-3910, hsa-miR-4464, hsa-miR-33b-5p, hsa-miR-330-5p, hsa-miR-371a-5p, hsa-miR-135a-5p, hsa-miR-6727-3p, hsa-miR-1229-5p, hsa-miR-6855-5p,
hsa-miR-6722-3p, hsa-miR-200a-5p, hsa-miR-5580-3p, hsa-miR-6720-5p, hsa-miR-550b-3p, hsa-miR-4721, hsa-miR-411-3p, hsa-miR-5094, hsa-miR-576-5p, hsa-miR-4302, hsa-miR-6834-5p, hsa-miR-190a-5p, hsa-miR-6756-3p, hsa-miR-5571-5p, hsa-miR-548aj-5p, hsa-miR-4761-5p, hsa-miR-6895-3p, hsa-miR-4427, hsa-miR-4999-5p, hsa-miR-4772-3p, hsa-miR-4533, hsa-miR-6765-3p, hsa-miR-6818-3p, hsa-miR-6782-3p, hsa-miR-6501-5p,
hsa-miR-6503-5p, hsa-miR-6774-5p, hsa-miR-4272, hsa-miR-2392, hsa-miR-153-3p, hsa-miR-6799-3p, hsa-miR-624-5p, hsa-miR-144-3p, hsa-miR-10a-3p, hsa-miR-3121-5p, hsa-miR-5696, hsa-miR-7852-3p, hsa-miR-22-5p, hsa-miR-4328, hsa-miR-4670-5p, hsa-miR-5582-3p, hsa-miR-101-5p, hsa-miR-8054, hsa-miR-6781-3p, hsa-miR-340-3p, hsa-miR-135b-5p, hsa-miR-30a-3p, hsa-miR-182-3p, hsa-miR-940, hsa-miR-574-3p,
hsa-miR-4762-3p, hsa-miR-6130, hsa-miR-486-5p, hsa-miR-513c-5p, hsa-miR-4433b-3p, hsa-miR-371a-3p, hsa-miR-4539, hsa-miR-493-3p, hsa-miR-4436b-5p, hsa-miR-548aj-3p, hsa-miR-556-5p, hsa-miR-8069, hsa-miR-4438, hsa-miR-8060, hsa-miR-656-3p, hsa-miR-15a-5p, hsa-miR-1260a, hsa-miR-3129-5p, hsa-miR-3074-5p, hsa-miR-6842-5p, hsa-miR-3157-5p, hsa-miR-4701-5p, hsa-miR-7976, hsa-miR-5586-3p, hsa-miR-3163,
hsa-miR-4649-3p, hsa-miR-509-3-5p, hsa-miR-1207-5p, hsa-miR-3689c, hsa-miR-24-2-5p, hsa-miR-605-5p, hsa-miR-6792-3p, hsa-miR-6730-5p, hsa-miR-4528, hsa-miR-4795-3p, hsa-miR-1296-5p, hsa-miR-8057, hsa-miR-1343-3p, hsa-miR-4762-5p, hsa-miR-7706, hsa-miR-301a-5p, hsa-miR-558, hsa-miR-6848-5p, hsa-miR-6840-3p, hsa-miR-1255b-5p, hsa-miR-5001-5p, hsa-miR-448, hsa-miR-541-5p, hsa-miR-4735-3p, hsa-miR-34b-5p,
hsa-miR-129-1-3p, hsa-miR-1243, hsa-miR-7107-3p, hsa-miR-4667-3p, hsa-miR-4505, hsa-miR-4797-5p, hsa-miR-103a-2-5p, hsa-miR-4443, hsa-miR-548g-5p, hsa-miR-6715a-3p, hsa-miR-7109-3p, hsa-let-7g-5p, hsa-miR-711, hsa-miR-6511b-5p, hsa-miR-6804-3p, hsa-miR-3157-3p, hsa-miR-367-3p, hsa-miR-3975, hsa-miR-4706, hsa-miR-4749-5p, hsa-miR-6872-3p, hsa-miR-4640-5p, hsa-miR-526a-5p, hsa-miR-6811-5p, hsa-miR-4292,
hsa-miR-6832-5p, hsa-miR-1294, hsa-miR-548ae-5p, hsa-miR-6771-5p, hsa-miR-3144-3p, hsa-miR-1273h-5p, hsa-miR-4675, hsa-miR-1827, hsa-miR-658, hsa-miR-181b-2-3p, hsa-miR-4659b-3p, hsa-miR-7-2-3p, hsa-miR-212-3p, hsa-miR-425-5p, hsa-miR-4290, hsa-miR-29a-5p, hsa-miR-6727-5p, hsa-miR-642b-5p, hsa-miR-378a-3p, hsa-miR-196a-5p, hsa-miR-4666b, hsa-miR-544a, hsa-miR-626, hsa-miR-5196-3p, hsa-miR-4662a-5p,
hsa-miR-6731-5p, hsa-miR-6764-5p, hsa-miR-3162-5p, hsa-miR-3160-5p, hsa-miR-149-5p, hsa-miR-542-5p, hsa-miR-7158-3p, hsa-miR-6858-5p, hsa-miR-4487, hsa-miR-4793-5p, hsa-miR-210-3p, hsa-miR-126-5p, hsa-miR-1285-3p, hsa-miR-4255, hsa-miR-6784-5p, hsa-miR-15b-5p, hsa-miR-4470, hsa-miR-520d-5p, hsa-miR-216a-5p, hsa-miR-214-5p, hsa-miR-7855-5p, hsa-miR-548bb-5p, hsa-miR-3922-3p, hsa-miR-130a-5p, hsa-miR-6830-5p,
hsa-miR-224-5p, hsa-miR-3616-3p, hsa-miR-30a-5p, hsa-miR-4743-3p, hsa-miR-222-3p, hsa-miR-5087, hsa-miR-3159, hsa-miR-4316, hsa-miR-550a-3p, hsa-miR-320a-3p, hsa-miR-361-5p, hsa-miR-199b-5p, hsa-miR-7113-3p, hsa-miR-5682, hsa-miR-3934-5p, hsa-miR-3154, hsa-miR-4301, hsa-miR-888-5p, hsa-miR-1227-5p, hsa-miR-4768-3p, hsa-miR-764, hsa-miR-6821-3p, hsa-miR-6124, hsa-miR-567, hsa-miR-1304-3p,
hsa-miR-6857-5p, hsa-miR-6882-5p, hsa-miR-659-5p, hsa-let-7g-3p, hsa-miR-593-5p, hsa-miR-299-3p, hsa-miR-4779, hsa-miR-195-5p, hsa-miR-26b-5p, hsa-miR-3125, hsa-miR-7156-3p, hsa-miR-4474-3p, hsa-miR-3191-5p, hsa-miR-191-3p, hsa-miR-122b-5p, hsa-miR-6513-3p, hsa-miR-7114-5p, hsa-miR-573, hsa-miR-3666, hsa-miR-6512-3p, hsa-miR-4644, hsa-miR-3612, hsa-miR-136-5p, hsa-miR-197-5p, hsa-miR-548ah-3p,
hsa-miR-545-3p, hsa-miR-4467, hsa-miR-632, hsa-miR-4711-3p, hsa-miR-3911, hsa-miR-29b-3p, hsa-miR-193b-3p, hsa-miR-4286, hsa-miR-5002-5p, hsa-miR-885-3p, hsa-miR-610, hsa-miR-6875-3p, hsa-miR-519d-5p, hsa-miR-6752-3p, hsa-miR-3924, hsa-miR-8077, hsa-miR-548x-5p, hsa-miR-6835-5p, hsa-miR-21-5p, hsa-miR-6869-5p, hsa-miR-3692-5p, hsa-miR-519a-3p, hsa-miR-548h-3p, hsa-miR-4783-5p, hsa-miR-4277,
hsa-miR-548aa, hsa-miR-1185-1-3p, hsa-miR-4429, hsa-miR-887-5p, hsa-miR-3179, hsa-miR-423-5p, hsa-miR-924, hsa-miR-5692a, hsa-miR-877-5p, hsa-miR-616-5p, hsa-let-7a-5p, hsa-miR-4684-3p, hsa-miR-105-5p, hsa-miR-3692-3p, hsa-miR-5700, hsa-miR-6810-3p, hsa-miR-6510-5p, hsa-miR-1321, hsa-miR-675-3p, hsa-miR-4495, hsa-miR-1305, hsa-miR-491-5p, hsa-miR-34a-3p, hsa-miR-586, hsa-miR-6793-3p,
hsa-miR-3622b-3p, hsa-miR-3197, hsa-miR-1972, hsa-miR-8062, hsa-miR-376b-3p, hsa-let-7b-5p, hsa-miR-141-3p, hsa-miR-4535, hsa-miR-583, hsa-miR-7-1-3p, hsa-miR-23a-3p, hsa-miR-1237-3p, hsa-miR-33b-3p, hsa-miR-25-5p, hsa-miR-6742-3p, hsa-miR-4741, hsa-miR-4708-5p, hsa-miR-3150a-3p, hsa-miR-181a-2-3p, hsa-miR-30e-5p, hsa-miR-6793-5p, hsa-miR-7153-5p, hsa-miR-3661, hsa-miR-6808-3p, hsa-miR-431-5p,
hsa-miR-216b-5p, hsa-miR-30b-3p, hsa-miR-100-5p, hsa-miR-4520-2-3p, hsa-miR-1910-5p, hsa-miR-548am-5p, hsa-miR-6888-5p, hsa-miR-15b-3p, hsa-miR-4670-3p, hsa-miR-624-3p, hsa-miR-149-3p, hsa-miR-3941, hsa-miR-425-3p, hsa-miR-372-5p, hsa-miR-1197, hsa-miR-4521, hsa-miR-548at-3p, hsa-miR-184, hsa-miR-6828-5p, hsa-miR-6867-5p, hsa-miR-3189-3p, hsa-miR-6083, hsa-miR-1183, hsa-miR-134-5p, hsa-miR-7846-3p,
hsa-miR-194-5p, hsa-miR-6870-5p, hsa-miR-4776-3p, hsa-miR-513b-3p, hsa-miR-519b-5p, hsa-miR-892a, hsa-miR-2116-3p, hsa-miR-4677-5p, hsa-miR-3915, hsa-miR-4742-3p, hsa-miR-3960, hsa-miR-3913-3p, hsa-miR-542-3p, hsa-miR-6829-3p, hsa-miR-6832-3p, hsa-miR-1915-3p, hsa-miR-3187-3p, hsa-miR-942-3p, hsa-miR-641, hsa-miR-6770-3p, hsa-miR-1324, hsa-miR-6759-5p, hsa-miR-631, hsa-miR-1297, hsa-miR-126-3p,
hsa-miR-147b-3p, hsa-miR-6878-5p, hsa-miR-3171, hsa-miR-153-5p, hsa-miR-6505-5p, hsa-miR-769-5p, hsa-miR-524-3p, hsa-miR-519b-3p, hsa-miR-30d-5p, hsa-miR-6754-3p, hsa-miR-718, hsa-miR-548e-5p, hsa-miR-519d-3p, hsa-miR-487a-3p, hsa-miR-383-3p, hsa-miR-514b-5p, hsa-miR-4537, hsa-miR-2682-5p, hsa-miR-5190, hsa-miR-664b-5p, hsa-miR-6788-5p, hsa-miR-552-3p, hsa-miR-6816-3p, hsa-miR-6826-3p, hsa-miR-3126-3p,
hsa-miR-6078, hsa-miR-766-3p, hsa-miR-548i, hsa-miR-200c-5p, hsa-miR-4684-5p, hsa-miR-4720-3p, hsa-miR-3667-3p, hsa-miR-4287, hsa-miR-6882-3p, hsa-miR-27a-3p, hsa-miR-3976, hsa-miR-4529-5p, hsa-miR-3155b, hsa-miR-6814-5p, hsa-miR-522-3p, hsa-miR-6805-5p, hsa-miR-4652-3p, hsa-miR-4486, hsa-miR-106a-3p, hsa-miR-520e-3p, hsa-miR-367-5p, hsa-miR-671-3p, hsa-miR-636, hsa-miR-576-3p, hsa-miR-3650,
hsa-miR-944, hsa-miR-302b-3p, hsa-miR-6807-5p, hsa-miR-335-5p, hsa-miR-1244, hsa-miR-6819-3p, hsa-miR-208b-5p, hsa-miR-4801, hsa-miR-4482-3p, hsa-miR-3665, hsa-miR-4279, hsa-miR-3662, hsa-miR-214-3p, hsa-miR-495-5p, hsa-miR-520f-3p, hsa-miR-4253, hsa-miR-509-5p, hsa-miR-483-5p, hsa-miR-4664-5p, hsa-miR-4739, hsa-miR-208b-3p, hsa-miR-4713-5p, hsa-miR-125a-5p, hsa-miR-4653-5p, hsa-miR-16-1-3p,
hsa-miR-6880-5p, hsa-miR-3654, hsa-miR-6746-5p, hsa-miR-6780a-3p, hsa-miR-5591-5p, hsa-miR-6758-3p, hsa-miR-3162-3p, hsa-miR-4778-3p, hsa-miR-5584-5p, hsa-miR-6893-5p, hsa-miR-628-5p, hsa-miR-219b-3p, hsa-miR-652-3p, hsa-miR-204-3p, hsa-miR-6856-5p, hsa-miR-1322, hsa-miR-6729-3p, hsa-miR-296-3p, hsa-miR-33a-3p, hsa-miR-3916, hsa-miR-4455, hsa-miR-6769a-5p, hsa-miR-5007-5p, hsa-miR-1284, hsa-miR-6854-5p,
hsa-miR-6889-5p, hsa-miR-4744, hsa-miR-4485-5p, hsa-miR-6749-3p, hsa-miR-222-5p, hsa-miR-559, hsa-miR-6773-3p, hsa-miR-526b-3p, hsa-miR-580-3p, hsa-miR-145-3p, hsa-miR-151a-5p, hsa-miR-1272, hsa-miR-548u, hsa-miR-6503-3p, hsa-let-7f-5p, hsa-miR-192-5p, hsa-miR-5692c, hsa-miR-4771, hsa-miR-4707-5p, hsa-miR-150-3p, hsa-miR-26a-1-3p, hsa-miR-584-3p, hsa-miR-3135a, hsa-miR-6763-5p, hsa-miR-1299,
hsa-miR-6877-5p, hsa-miR-5589-3p, hsa-miR-217-5p, hsa-miR-570-3p, hsa-miR-133a-5p, hsa-miR-3913-5p, hsa-miR-6736-5p, hsa-miR-520g-5p, hsa-miR-4671-3p, hsa-miR-6859-5p, hsa-miR-185-3p, hsa-miR-6876-3p, hsa-miR-589-5p, hsa-miR-6861-3p, hsa-miR-4733-5p, hsa-miR-4293, hsa-miR-4757-3p, hsa-miR-3178, hsa-miR-499b-5p, hsa-miR-92a-3p, hsa-miR-4680-5p, hsa-miR-4735-5p, hsa-miR-6890-3p, hsa-miR-1268a, hsa-miR-4769-3p,
hsa-miR-3927-3p, hsa-miR-98-5p, hsa-miR-6728-3p, hsa-miR-1295a, hsa-miR-6726-5p, hsa-miR-582-5p, hsa-miR-6128, hsa-miR-4281, hsa-miR-873-3p, hsa-miR-136-3p, hsa-miR-3192-5p, hsa-miR-513c-3p, hsa-miR-488-5p, hsa-miR-221-5p, hsa-miR-5006-3p, hsa-miR-618, hsa-miR-377-3p, hsa-miR-6776-5p, hsa-miR-5187-3p, hsa-miR-4796-3p, hsa-miR-1246, hsa-miR-106b-5p, hsa-miR-519e-3p, hsa-miR-3944-5p, hsa-miR-5683,
hsa-miR-4688, hsa-miR-484, hsa-miR-7151-5p, hsa-miR-433-3p, hsa-miR-378g, hsa-miR-6747-3p, hsa-miR-6806-3p, hsa-miR-4500, hsa-miR-2117, hsa-miR-6780b-5p, hsa-miR-4637, hsa-miR-6791-3p, hsa-miR-122b-3p, hsa-miR-6809-5p, hsa-miR-744-3p, hsa-miR-205-3p, hsa-miR-4695-3p, hsa-miR-8072, hsa-miR-588, hsa-miR-4274, hsa-miR-665, hsa-miR-4264, hsa-miR-342-3p, hsa-miR-6511a-3p, hsa-miR-622,
hsa-miR-6884-5p, hsa-miR-519c-5p, hsa-miR-135b-3p, hsa-miR-1236-3p, hsa-miR-548am-3p, hsa-miR-4793-3p, hsa-miR-4691-3p, hsa-miR-6842-3p, hsa-miR-125b-1-3p, hsa-miR-3201, hsa-miR-519c-3p, hsa-miR-548k, hsa-miR-6786-3p, hsa-miR-4632-3p, hsa-miR-4778-5p, hsa-miR-514a-3p, hsa-miR-514b-3p, hsa-miR-3065-3p, hsa-miR-450b-5p, hsa-miR-543, hsa-miR-181c-5p, hsa-miR-4524b-3p, hsa-miR-4520-3p, hsa-miR-378i, hsa-miR-625-3p,
hsa-miR-6739-5p, hsa-miR-1184, hsa-miR-2355-3p, hsa-miR-4314, hsa-miR-296-5p, hsa-miR-19b-1-5p, hsa-miR-1304-5p, hsa-miR-2115-5p, hsa-miR-4433a-3p, hsa-miR-513b-5p, hsa-miR-199a-3p, hsa-miR-133b, hsa-miR-154-5p, hsa-miR-150-5p, hsa-miR-4695-5p, hsa-miR-1229-3p, hsa-miR-365b-5p, hsa-miR-501-5p, hsa-miR-519e-5p, hsa-miR-6859-3p, hsa-miR-1238-3p, hsa-miR-575, hsa-miR-370-3p, hsa-miR-345-3p, hsa-miR-4276,
hsa-miR-612, hsa-miR-5581-5p, hsa-miR-4468, hsa-miR-145-5p, hsa-miR-1200, hsa-miR-513a-3p, hsa-miR-365b-3p, hsa-miR-338-5p, hsa-miR-8086, hsa-miR-99b-5p, hsa-miR-6074, hsa-miR-4469, hsa-miR-580-5p, hsa-miR-4534, hsa-miR-147a, hsa-miR-4295, hsa-miR-6837-3p, hsa-miR-766-5p, hsa-miR-541-3p, hsa-miR-3192-3p, hsa-miR-4711-5p, hsa-miR-331-3p, hsa-miR-518d-5p, hsa-miR-4720-5p, hsa-miR-4477a,
hsa-miR-1224-3p, hsa-miR-3140-3p, hsa-miR-6818-5p, hsa-miR-6827-3p, hsa-miR-7849-3p, hsa-miR-106b-3p, hsa-miR-8070, hsa-miR-4665-5p, hsa-miR-2116-5p, hsa-miR-4763-3p, hsa-miR-7151-3p, hsa-miR-4703-3p, hsa-miR-4789-5p, hsa-miR-767-5p, hsa-miR-4280, hsa-miR-4747-5p, hsa-miR-143-5p, hsa-miR-3908, hsa-miR-4318, hsa-miR-548a-5p, hsa-miR-520a-3p, hsa-miR-182-5p, hsa-miR-3199, hsa-miR-3614-3p, hsa-miR-6831-5p,
hsa-miR-93-3p, hsa-miR-4530, hsa-miR-340-5p, hsa-miR-6511a-5p, hsa-miR-302c-3p, hsa-miR-497-3p, hsa-miR-6730-3p, hsa-miR-6777-5p, hsa-miR-1343-5p, hsa-miR-1260b, hsa-miR-5697, hsa-miR-3682-3p, hsa-miR-6836-5p, hsa-miR-548o-5p, hsa-miR-4736, hsa-miR-124-3p, hsa-miR-1253, hsa-miR-6851-5p, hsa-miR-3689a-3p, hsa-miR-4745-5p, hsa-miR-6868-3p, hsa-miR-29c-3p, hsa-miR-6881-3p, hsa-miR-4690-3p, hsa-miR-450a-1-3p,
hsa-miR-5186, hsa-miR-6790-5p, hsa-miR-378b, hsa-miR-6127, hsa-miR-512-3p, hsa-miR-224-3p, hsa-miR-6885-5p, hsa-miR-4773, hsa-miR-522-5p, hsa-miR-6790-3p, hsa-miR-5585-5p, hsa-miR-449c-5p, hsa-miR-545-5p, hsa-miR-4745-3p, hsa-miR-4645-5p, hsa-miR-302f, hsa-miR-223-5p, hsa-miR-374c-5p, hsa-miR-3681-3p, hsa-miR-619-5p, hsa-miR-518c-5p, hsa-miR-3679-3p, hsa-miR-6866-3p, hsa-miR-302b-5p, hsa-miR-760,
hsa-miR-5197-3p, hsa-miR-4774-3p, hsa-miR-1276, hsa-miR-6499-3p, hsa-miR-152-5p, hsa-miR-6840-5p, hsa-miR-32-5p, hsa-miR-6747-5p, hsa-miR-6815-5p, hsa-miR-885-5p, hsa-miR-8059, hsa-miR-6762-5p, hsa-miR-616-3p, hsa-miR-6165, hsa-miR-483-3p, hsa-miR-3185, hsa-miR-891a-3p, hsa-miR-5193, hsa-miR-4646-3p, hsa-miR-4733-3p, hsa-miR-552-5p, hsa-miR-130b-5p, hsa-miR-655-5p, hsa-miR-4261, hsa-miR-6499-5p,
hsa-miR-4267, hsa-miR-6795-5p, hsa-miR-181b-3p, hsa-miR-1255a, hsa-miR-1180-3p, hsa-miR-455-3p, hsa-miR-3925-3p, hsa-miR-5001-3p, hsa-miR-6780a-5p, hsa-miR-181a-5p, hsa-miR-668-3p, hsa-miR-4781-3p, hsa-miR-193a-5p, hsa-miR-513a-5p, hsa-miR-1-5p, hsa-miR-548z, hsa-miR-4731-5p, hsa-miR-499a-3p, hsa-miR-4680-3p, hsa-miR-8082, hsa-miR-3120-3p, hsa-miR-4727-5p, hsa-miR-4428, hsa-miR-942-5p, hsa-miR-4326,
hsa-miR-3622a-5p, hsa-miR-6890-5p, hsa-miR-6751-3p, hsa-miR-3165, hsa-miR-8052, hsa-miR-6753-3p, hsa-miR-4435, hsa-miR-1287-3p, hsa-miR-6754-5p, hsa-miR-141-5p, hsa-miR-1202, hsa-miR-6871-5p, hsa-miR-218-5p, hsa-miR-5587-5p, hsa-miR-3936, hsa-miR-627-3p, hsa-miR-1303, hsa-miR-3935, hsa-miR-499a-5p, hsa-miR-6862-5p, hsa-miR-495-3p, hsa-miR-4699-5p, hsa-miR-4472, hsa-miR-1205, hsa-miR-5698

microRNA set: Focal adhesion
